platelet-derived growth factor receptor activity
Bos taurus, Gene Ontology annotations

Combining with platelet-derived growth factor receptor ligand and transmitting the signal across the plasma membrane to initiate a change in cell activity.

Identifier: GO:0005017
Synonyms: PDGF receptor activity; PDGF-activated receptor activity; PDGFR activity; platelet-derived growth factor-activated receptor activity
Parent terms: is a transmembrane receptor protein tyrosine kinase activity
Child terms with annotated genes: platelet-derived growth factor alpha-receptor activity (1); platelet-derived growth factor beta-receptor activity (1)
Aspect: molecular function
Evidence codes: IEA electronic annotation

Genes annotated directly (2):
- PDGFRB (platelet derived growth factor receptor beta): enables, IEA
- PDGFRL (platelet derived growth factor receptor like): enables, IEA

Further genes annotated to more specific terms (1):
PDGFRA
